Organism: Homo sapiens
Source: Enrichr library DepMap CRISPR GeneDependency CellLines 2023
Set type: genes whose CRISPR knockout reduces the fitness of a cancer cell line
Resource: https://depmap.org/

Genes (274):
ACOT4, ACSL3, ADAM11, ADAT3, ADSS2, AK2, ALX3, AMBRA1, AQP7, ARF6, ARHGEF40, ARHGEF5, ARMC5, ARMC6, ARTN, ASCC3, ATIC, ATP1B3, BCL11B, BCS1L, BRAT1, BRD7, BRI3, BTAF1, C1QTNF9B,
CA5A, CACNB3, CAD, CAND1, CBFB, CCDC106, CCNB1IP1, CCNC, CCND3, CD247, CD3D, CD3G, CD5, CDIN1, CDK6, CEND1, CENPP, CEP55, CHD8, CHTF8, CIT, CLCC1, CLDN6, CMIP, CNN2,
COA5, COASY, COX6B1, COX6C, COXFA4, CPAMD8, CTAGE9, CTBP1, CTC1, CTDNEP1, CWC25, CXCL1, CYC1, DDA1, DDX39A, DEPDC5, DGKZ, DHODH, DHX29, DLST, DMRTA2, DNAJB6, DNAJC19, DNLZ, DOT1L,
DPH1, DRAP1, DSTN, EEFSEC, ELOF1, EMC2, ENSA, EP300, FAM50A, FBLIM1, FEM1A, FPGS, FRG2C, GART, GATA3, GCSH, GFI1, GFM1, GOLGA6D, GOLGA6L6, GOLGA8N, GPAT2, GTF2H5, GZMH, H1-7,
H2BC3, HAPLN2, HCN2, HNRNPA1L2, HSD3B7, IFITM2, IGLON5, IGSF3, IMPDH1, IMPDH2, INTS15, IPPK, ITPK1, KCNA10, KCTD5, KEAP1, KGD4, KIF14, KMT2D, KRABD5, KRT31, KRTAP10-9, KRTAP5-1, KRTAP5-3, LCE1B,
LCE3C, LCMT1, LDB1, LEF1, LRRC37A3, LSM12, LYPLA2, MAML1, MAPK14, MBTPS2, MED10, MED15, MED24, MED7, MEX3A, MKRN1, MMGT1, MPRIP, MRE11, MTA2, MTHFD1, MTR, MXRA7, MYB, NAA35,
NAMPT, NCSTN, NFE2L3, NIPBL, NME2, NMNAT1, NPRL2, NRBF2, NSMCE1, NSMCE2, OLFML3, OR10A4, OR10C1, OR2M7, OR4C46, OR4K1, OR4N2, OR9A2, PAN2, PAXIP1, PDCD6, PEF1, PER2, PFAS, PIK3CA,
PIK3R1, PNKP, POLR1G, POM121, POT1, POTEH, PPIH, PPY, PRAMEF18, PRAMEF20, PRB2, PSEN1, PSENEN, PSMF1, PTP4A2, RABL2A, RAET1L, RANBP1, RBM12, RBPJ, RCN1, RCOR1, RFFL, RFK, RHOA,
RHOH, RICTOR, RIPK3, RNF40, RPP25L, RSPH9, RUNX1, SAP130, SCAF1, SDHA, SDHAF2, SDHB, SEC23A, SEPHS2, SETDB1, SINHCAF, SLC16A1, SLC1A5, SLC20A1, SLC25A5, SLC38A2, SLC6A8, SLX9, SMARCC1, SMS,
SOCS5, SPATA31A7, SSBP3, STAG2, STAMBP, STMN1, STRIP1, STX4, SUCLA2, SUCLG1, SUZ12, TACC3, TCF12, TCF3, TEKT4, THAP5, THOC6, TIPRL, TKT, TNNT2, TNPO1, TOX4, TPK1, TPRKB, TSC1,
TSC2, TSPYL5, TUBE1, TXNRD1, UAP1, UBE2H, UBE2V1, UMPS, UPF3B, UQCC1, UQCC3, UQCRB, VENTX, VPS37C, VPS45, VTI1B, WDR26, WDR73, WDR86, YJEFN3, ZAP70, ZC3H3, ZNF217, ZNF674

Gene list: SUP-T1
